# paravertebral ganglion

Organism: Mus musculus
Source: Alliance of Genome Resources curated wild-type expression
Aspect: anatomical structure
Further genes annotated only to more specific terms: 695

Genes expressed here (8):
- Casp3 (caspase 3): (TS23, immunohistochemistry) PMID:17355878; (TS24, immunohistochemistry) PMID:17355878; 2 more
- Gfra3 (glial cell line derived neurotrophic factor family receptor alpha 3): (TS20, RNA in situ) PMID:10482239; (TS19, RNA in situ) PMID:10482239
- Lypd1 (Ly6/Plaur domain containing 1): (TS20, RNA in situ) PMID:16236524
- Prph (peripherin): (TS20, RNA in situ) PMID:16236524
- Ret (ret proto-oncogene): (TS19, RNA in situ) PMID:10482239
- Tfap2a (transcription factor AP-2, alpha): (TS21, RNA in situ) PMID:7555706
- Tfap2b (transcription factor AP-2 beta): (TS21, RNA in situ) PMID:7555706
- Uchl1 (ubiquitin carboxy-terminal hydrolase L1): (TS25, immunohistochemistry) PMID:17355878; (TS24, immunohistochemistry) PMID:17355878; 2 more

Identifier: EMAPA:36978
Parent terms: is a sympathetic ganglion
Child terms with annotated genes: thoracic ganglion (557); cervico-thoracic ganglion (601); cervical ganglion (655)
